GO0006705 mineralocorticoid biosynthetic process
Homo sapiens, miEAA, miRWalk GO mature

microRNAs (2):
- hsa-miR-26b-5p
- hsa-miR-335-5p
